GOBP_TRNA_TYPE_INTRON_SPLICE_SITE_RECOGNITION_AND_CLEAVAGE
Mus musculus, MSigDB 2026.2.Mm, GO biological process

tRNA-type intron splice site recognition and cleavage

Exact source: GO:0000379

Members (5):
Tsen54, Tsen2, Clp1, Tsen34, Tsen15
